Set: Non-homologous end-joining
Species: Saccharomyces cerevisiae
Database: YeastEnrichr library KEGG 2019
Set type: genes taking part in a curated pathway

Genes (10):
DNL4, LIF1, MRE11, NEJ1, POL4, RAD27, RAD50, XRS2, YKU70, YKU80
